Organism: Homo sapiens
Source: ChEA3 tissue library, colon
Content: genes co-expressed with the factor in samples of this tissue

Co-expressed genes (300):
CBX2 UBE2O LMNB2 CDCA4 ADGRL1 XPO5 RRP1B NUP188 CCNF POLR3H JAG2 QSOX2 RCC2 DHX30 CAD EPOP MTA1 UBFD1 TRAP1 MEX3D BIRC5 POMGNT2 WDR5 ELAVL1 UHRF1
DHX37 SOCS7 RPA1 SLBP NCAPD3 ELAC2 TCF3 MTHFD1L CHD4 TBCD PARP1 KIF2C TRIM28 TRIM37 TP73 PRC1 NOC2L GTF3C1 DNMT1 PAK6 BOP1 CAMSAP1 NPM3 ACTG1 WDCP
RNF40 MCM3 SAPCD2 UTP18 SSRP1 SUPT16H RANGAP1 FOXD4 CSNK2A1 MMS19 SLC4A3 USP22 NOP14 KDM1A CPNE7 SRRM3 CCT7 DHX9 KPNA2 ABCF2 PCGF6 EIF3D DUSP9 USP5 PFKP
RUVBL2 EHMT2 MCM2 TSSK5P ENTR1 STIP1 CBX6 SLC39A6 ARID3C NCAPD2 WRAP73 CHAF1A POLR1E EFTUD2 DDX21 GEMIN4 SPINDOC PGAM5 BAZ1B PTDSS2 PFKM UNC45A CDCA5 MCIDAS USH1G
ZNF48 CBX8 OTX1 NOMO1 ERCC2 NCAPG CAMK2N2 CCT6A ATMIN TFDP1 TYW3 DMKN EMC8 PRPF4 FAM241B SMARCC1 WNT10B NAT10 DDN LARGE2 CD164L2 CPOX CGB7 PRMT5 THOP1
RECQL4 NCAPG2 CTU2 UNG DNAAF5 FAM131C CDT1 CDK2 MCMBP GEMIN5 ARHGAP39 CKAP5 CTB-60B18.10 BMS1 IPO9 TUBGCP3 KREMEN2 PTPRU DVL1 LRP3 SNRNP200 MRGBP MAFG PAX9 NACC1
NF2 EIF4G1 SMG8 PPP5C POLR2B PPP2R5D ACTR5 HEATR6 ZMYND19 UNC5A KHDRBS1 IMPDH2 SNRPB PTBP1 EIF3A SRSF9 RACGAP1 DBNDD1 PARP2 DNAJC9 LHB ERCC3 KHSRP RP11-5P18.10 ASIC1
CDH3 SRSF1 TCP1 ANKRD13B AHCY SAE1 PABPC4 NOP2 PPM1G NAP1L4 LYG1 ZIC2 CBFB CCT8 POLR3G PPAN-P2RY11 CCNB3 FDXR HMGXB3 ZNF629 EXTL3 PRPF8 PPAT AGO1 PRDX1
KPNB1 ALKBH5 RP11-598P20.3 PKN3 RRN3 GTF3C4 ABHD10 GTSE1 SLC3A2 AEN CCT3 PRMT1 ADSL CDC6 NME1 MCM5 MAP6D1 EXOSC9 MAPK12 DHX33 BUB1 TOP1MT GTPBP3 TOPBP1 ILF2
RP11-155G14.5 ZNF367 MCM7 SLC4A2 RAD23B SF3B2 SLC4A11 CCNE1 SHCBP1 FOXD4L1 MRM3 RAC3 RNF187 ATAD3A CCT2 TMEM201 PTK7 ZNF146 FASN BUD23 MCM6 TRIM35 YEATS2 FAM171A2 AADAT
ZBTB39 PBK CSNK2A2 CDR2L ISYNA1 AGAP3 DHX40 PWP2 ZNF286A FOXC1 FBXL16 MCM4 DNAAF3 TMEM132A FGFRL1 POLR1B SRP68 MAD2L1 RPL12 NOC3L KCNH3 PGBD1 ADNP2 KIFC1 NIPA1
MINAR1 DEPDC1B CILP2 UBE3C ALYREF CHPF ANKRD40 EME1 CLSPN IPO5 RNPS1 GPI SS18L1 WDHD1 RFC1 TNPO3 EIF4A3 GMPS KIF18B RTN4R CBX1 USP10 POLR1A FBXO41 TCOF1

Transcription factor: FOXK2 (forkhead box K2)
